adult fruitless aSP-i (female) neuron
Drosophila melanogaster, Alliance of Genome Resources curated wild-type expression

Adult female fruitless neuron derived from the DALcl1 (AOTUv3) neuroblast (Ito et al., 2013; Yu et al., 2013). It has its cell body ventral to the anterior optic tubercle (AOTU) and it arborizes in a dorsal region of the AOTU in both hemispheres (Yu et al., 2010). It receives input from LC10a neurons in the AOTU (Nojima et al., 2021).

Identifier: FBbt:00110465
Synonyms: adult female fruitless AL5a neuron; adult female fruitless aSP11 neuron
Parent terms: is a adult fruitless aSP-i neuron; part of female organism

Genes expressed here (1):
- fru (fruitless): (adult stage, in situ reporter) PMID:20832311
